uterus (part 1 of 3)
Mus musculus, Alliance of Genome Resources curated wild-type expression

Identifier: EMAPA:29915
Parent terms: part of female reproductive system
Child terms with annotated genes: uterine horn (29); endometrium (172); myometrium (103); adventitia of uterus (1); cervix uteri (469); vasculature of uterus (10); mesometrium (22); uterus stroma (33); uterus lumen (1); uterus serosa (1); uterus epithelium (102)
Aspect: anatomical structure
Further genes annotated only to more specific terms: 435

Genes expressed here (1709):
- 1700028K03Rik: (TS28, RT-PCR) PMID:30949703
- 1700088E04Rik: (TS28, knock-in reporter) PMID:24194600
- 2210408I21Rik (RIKEN cDNA 2210408I21 gene): (TS28, knock-in reporter) PMID:24194600
- 4933409K07Rik: (TS28, RT-PCR) PMID:16901643
- 4933427D14Rik: (TS28, knock-in reporter) PMID:24194600
- A2ml1: (TS28, RT-PCR) PMID:30899053
- A4galt: (TS28, knock-in reporter) PMID:24194600
- Aard: (TS28, knock-in reporter) PMID:24194600
- Aasdhppt: (TS28, knock-in reporter) PMID:24194600
- Abca1: (TS28, knock-in reporter) PMID:24194600
- Abca7: (TS28, northern) PMID:11435699
- Abcc12 (ATP-binding cassette, sub-family C member 12): (TS28, RT-PCR) PMID:12801629
- Abcg2: (TS28, knock-in reporter) PMID:24194600
- Abcg4: (TS28, RT-PCR) PMID:12137944
- Abhd14a: (TS28, RT-PCR) PMID:14667578
- Abhd8 (abhydrolase domain containing 8): (TS28, knock-in reporter) PMID:24194600
- Abi3: (TS28, knock-in reporter) PMID:24194600
- Acadm: (TS28, knock-in reporter) PMID:24194600
- Acap1: (TS28, knock-in reporter) PMID:24194600
- Ackr4 (atypical chemokine receptor 4): (TS28, RT-PCR)
- Ackr5: (TS28, knock-in reporter) PMID:24194600
- Aco1 (aconitase 1): (TS28, RT-PCR) PMID:23135277
- Acsl5: (TS28, knock-in reporter) PMID:24194600
- Acsm2: (TS28, knock-in reporter) PMID:24194600
- Acta2: (TS27, western) PMID:11121372; (TS28, western) PMID:11121372
- Actg1: (TS28, knock-in reporter) PMID:24194600
- Actrt3: (TS28, knock-in reporter) PMID:24194600
- Acvr1c: (TS28, knock-in reporter) PMID:24194600
- Acvrl1: (TS28, RT-PCR)
- Adam21: (TS28, RT-PCR)
- Adam23: (TS28, knock-in reporter) PMID:24194600
- Adam33: (TS28, RT-PCR) PMID:11897009
- Adamts1: (TS28, RNA in situ) PMID:12049787
- Adamts15: (TS28, knock-in reporter) PMID:24194600
- Adamts18 (ADAM metallopeptidase with thrombospondin type 1 motif 18): (TS28, RT-PCR) PMID:27638769
- Adamts4: (TS28, RT-PCR)
- Adamts5: (TS28, RNA in situ) PMID:10464288; (TS28, RT-PCR); 1 more
- Adamts9: (TS28, RNA in situ) PMID:15939373
- Adar: (TS28, knock-in reporter) PMID:24194600
- Adck2: (TS28, knock-in reporter) PMID:24194600
- Adcy1: (TS28, knock-in reporter) PMID:24194600
- Adcy3: (TS28, RT-PCR)
- Adcy4: (TS28, RT-PCR)
- Adcy6: (TS28, knock-in reporter) PMID:24194600
- Adcy7: (TS28, knock-in reporter); (TS28, RT-PCR)
- Adcyap1r1 (adenylate cyclase activating polypeptide 1 receptor 1): (TS28, knock-in reporter) PMID:24194600
- Adgre1: (TS28, immunohistochemistry) PMID:8182339
- Adgre5: (TS28, knock-in reporter); (TS28, RT-PCR)
- Adgrf5: (TS28, RT-PCR) PMID:22837050
- Adgrg6 (adhesion G protein-coupled receptor G6): (TS28, RT-PCR) PMID:21124978
- Adh5: (TS28, knock-in reporter) PMID:24194600
- Adipor1: (TS28, knock-in reporter) PMID:24194600; (TS28, RT-PCR)
- Adipor2: (TS28, RT-PCR); (TS28, knock-in reporter); 1 more
- Adissp: (TS28, knock-in reporter) PMID:24194600
- Adnp2: (TS28, RT-PCR) PMID:18179478
- Adora1: (TS28, knock-in reporter) PMID:24194600
- Adora2b: (TS28, knock-in reporter) PMID:24194600
- Adra2a (adrenergic receptor, alpha 2a): (TS28, knock-in reporter) PMID:24194600
- Adsl: (TS28, knock-in reporter) PMID:24194600
- Aebp1: (TS28, knock-in reporter) PMID:24194600
- Afap1l2: (TS28, knock-in reporter) PMID:24194600
- Afg1l: (TS28, RT-PCR) PMID:12079282
- Ahnak: (TS28, knock-in reporter) PMID:24194600
- Ahrr: (TS28, knock-in reporter) PMID:24194600
- Ahsg: (TS28, knock-in reporter) PMID:24194600
- AI837181: (TS28, knock-in reporter) PMID:24194600
- Ajap1: (TS28, knock-in reporter) PMID:24194600
- Akap11: (TS28, knock-in reporter) PMID:24194600
- Akap7: (TS28, knock-in reporter) PMID:24194600
- Akr1b8: (TS28, knock-in reporter) PMID:24194600
- Akr1c14: (TS28, knock-in reporter) PMID:24194600
- Akr1c18: (TS28, RT-PCR) PMID:18667791
- Akr1d1: (TS28, knock-in reporter) PMID:24194600
- Akt1: (TS28, RT-PCR) PMID:12783884
- Akt2: (TS28, RT-PCR) PMID:12783884
- Akt3: (TS28, RT-PCR) PMID:12783884
- Aldh1a1: (TS28, western) PMID:10570467
- Aldh1a2: (TS28, western) PMID:10570467
- Aldoa: (TS28, knock-in reporter) PMID:24194600
- Alg10: (TS28, knock-in reporter) PMID:24194600
- Alg14 (asparagine-linked glycosylation 14): (TS28, knock-in reporter) PMID:24194600
- Alg2: (TS28, knock-in reporter) PMID:24194600
- Alms1: (TS28, knock-in reporter) PMID:24194600
- Amhr2: (TS28, knock-in reporter) PMID:10571183; (TS28, knock-in reporter) PMID:18213646; 2 more
- Amigo1: (TS28, knock-in reporter) PMID:24194600
- Amigo3: (TS28, knock-in reporter) PMID:24194600
- Anapc15: (TS28, knock-in reporter) PMID:24194600
- Ang: (TS28, knock-in reporter) PMID:24194600
- Angptl1: (TS28, RT-PCR) PMID:17676644
- Angptl4: (TS28, knock-in reporter) PMID:24194600
- Ankfy1: (TS28, knock-in reporter) PMID:24194600
- Ankib1 (ankyrin repeat and IBR domain containing 1): (TS28, knock-in reporter) PMID:24194600
- Ankk1: (TS28, RT-PCR) PMID:19853839
- Anpep: (TS28, northern) PMID:17360568
- Antkmt: (TS28, knock-in reporter) PMID:24194600
- Ap1ar: (TS28, knock-in reporter) PMID:24194600
- Ap1g1: (TS28, knock-in reporter) PMID:24194600
- Ap3s1: (TS28, knock-in reporter) PMID:24194600
- Ap3s2: (TS28, knock-in reporter) PMID:24194600
- Ap4e1: (TS28, knock-in reporter) PMID:24194600
- Apbb2: (TS28, knock-in reporter) PMID:24194600
- Aph1a: (TS28, knock-in reporter) PMID:24194600
- Apln: (TS28, knock-in reporter) PMID:24194600
- Aplnr: (TS28, knock-in reporter) PMID:24194600
- Apoe: (TS28, northern) PMID:7544347; (TS28, northern) PMID:7595098
- Apof: (TS28, knock-in reporter) PMID:24194600
- Aptx: (TS28, knock-in reporter) PMID:24194600
- Aqp1: (TS28, knock-in reporter) PMID:24194600
- Aqp11: (TS28, knock-in reporter) PMID:24194600
- Araf: (TS28, northern) PMID:1690378
- Arap1: (TS28, knock-in reporter) PMID:24194600
- Arf1: (TS28, knock-in reporter) PMID:24194600
- Arf2: (TS28, knock-in reporter) PMID:24194600
- Arf6: (TS28, western) PMID:21069828
- Arglu1: (TS28, RT-PCR) PMID:30698747
- Arhgap20: (TS27, RT-PCR) PMID:17567914
- Arhgap23: (TS28, knock-in reporter) PMID:24194600
- Arhgdib: (TS28, northern) PMID:7512369
- Arhgef10: (TS28, knock-in reporter) PMID:24194600
- Arhgef11: (TS28, knock-in reporter) PMID:24194600
- Arhgef12 (Rho guanine nucleotide exchange factor 12): (TS28, knock-in reporter) PMID:24194600
- Arhgef15 (Rho guanine nucleotide exchange factor 15): (TS28, knock-in reporter) PMID:24194600
- Arid3a: (TS28, knock-in reporter) PMID:24194600
- Arih2: (TS28, knock-in reporter) PMID:24194600
- Arl15: (TS28, knock-in reporter) PMID:24194600
- Arpc5l: (TS28, knock-in reporter) PMID:24194600
- Arrb1 (arrestin, beta 1): (TS28, knock-in reporter) PMID:24194600
- Arrb2: (TS28, knock-in reporter) PMID:24194600
- Arrdc1: (TS28, knock-in reporter) PMID:24194600
- Asb8 (ankyrin repeat and SOCS box-containing 8): (TS28, knock-in reporter) PMID:24194600
- Asf1a: (TS28, knock-in reporter) PMID:24194600
- Ash2l: (TS28, knock-in reporter) PMID:24194600
- Atad2: (TS28, RT-PCR) PMID:20581866
- Atf2 (activating transcription factor 2): (TS28, knock-in reporter) PMID:24194600
- Atf6b: (TS28, knock-in reporter) PMID:24194600
- Atf7ip: (TS28, RNA in situ) PMID:10777215
- Atg13: (TS28, knock-in reporter) PMID:24194600
- Atg3: (TS28, knock-in reporter) PMID:24194600
- Atn1: (TS28, knock-in reporter) PMID:24194600
- Atp12a: (TS28, knock-in reporter) PMID:24194600
- Atp13a2: (TS28, knock-in reporter) PMID:24194600
- Atp2a2 (ATPase, Ca++ transporting, cardiac muscle, slow twitch 2): (TS28, knock-in reporter) PMID:24194600
- Atp2b1: (TS28, knock-in reporter) PMID:24194600
- Atp5mk: (TS28, knock-in reporter) PMID:24194600
- Atp5po: (TS28, knock-in reporter) PMID:24194600
- Atp6v0a2: (TS28, western) PMID:7619235; (TS28, northern) PMID:9325490; 1 more
- Atp6v0a4 (ATPase, H+ transporting, lysosomal V0 subunit A4): (TS28, knock-in reporter) PMID:24194600
- Atp6v1d: (TS28, western) PMID:27368196
- Atp8a1: (TS28, RT-PCR)
- Atr: (TS28, knock-in reporter) PMID:24194600
- Atrn: (TS28, knock-in reporter) PMID:24194600
- Aurka: (TS28, knock-in reporter) PMID:24194600
- Avpr1a: (TS28, RT-PCR)
- Avpr1b (arginine vasopressin receptor 1B): (TS28, RT-PCR)
- Axin2: (TS28, knock-in reporter) PMID:24194600
- Axl: (TS28, RT-PCR); (TS28, knock-in reporter)
- B3galnt1: (TS28, RT-PCR)
- B3galt2: (TS28, knock-in reporter); (TS28, RT-PCR)
- B3galt5 (UDP-Gal:betaGlcNAc beta 1,3-galactosyltransferase, polypeptide 5): (TS28, RT-PCR)
- B3gnt2: (TS28, RT-PCR)
- B3gnt3: (TS28, RT-PCR)
- Bacc1: (TS28, knock-in reporter) PMID:24194600
- Bach1: (TS28, knock-in reporter) PMID:24194600
- Bag3: (TS28, knock-in reporter) PMID:24194600
- Bambi: (TS28, knock-in reporter) PMID:24194600
- Barx2 (BarH-like homeobox 2): (TS28, northern) PMID:11278942; (TS28, RNase protection) PMID:11278942
- Bax: (TS28, western) PMID:26031240
- Bbox1: (TS28, knock-in reporter) PMID:24194600
- Bbs4: (TS28, knock-in reporter) PMID:24194600
- Bckdk: (TS28, RT-PCR) PMID:9611264
- Bcl2l12: (TS28, knock-in reporter) PMID:24194600
- Bcl2l14: (TS28, western) PMID:26031240
- Bcl3: (TS28, knock-in reporter) PMID:24194600
- Bco1: (TS28, RNA in situ) PMID:11418584
- Bcs1l: (TS28, knock-in reporter) PMID:24194600
- Bdkrb1: (TS28, RT-PCR)
- Becn2: (TS28, RT-PCR) PMID:23954414
- Bex6: (TS28, knock-in reporter) PMID:24194600
- Bhlhe40: (TS28, northern) PMID:17502421; (TS28, knock-in reporter) PMID:24194600
- Bhlhe41 (basic helix-loop-helix family, member e41): (TS28, RT-PCR) PMID:12657651
- Bloc1s2: (TS28, knock-in reporter) PMID:24194600
- Bltp1: (TS28, knock-in reporter) PMID:24194600
- Bmal1: (TS28, RT-PCR) PMID:35149920; (TS28, RT-PCR) PMID:20450826
- Bmi1: (TS28, knock-in reporter) PMID:24194600
- Bmp2: (TS28, RT-PCR) PMID:9303341; (TS28, RT-PCR) PMID:18769073
- Bmp4: (TS28, RT-PCR) PMID:9303341
- Bmp6: (TS28, northern) PMID:2481605; (TS28, northern) PMID:2734307
- Bmp7: (TS28, RT-PCR) PMID:9303341; (TS28, northern) PMID:9168996
- Bmx: (TS28, RT-PCR) PMID:9373244
- Boc: (TS28, knock-in reporter) PMID:24194600
- Borcs6: (TS28, knock-in reporter) PMID:24194600
- Brk1: (TS28, northern) PMID:20861187
- Brms1: (TS28, knock-in reporter) PMID:24194600
- Brwd1: (TS28, northern) PMID:12359327
- Bsg: (TS28, northern) PMID:9572580; (TS28, northern) PMID:9559645
- Btbd1: (TS28, knock-in reporter) PMID:24194600
- Btbd3 (BTB domain containing 3): (TS28, knock-in reporter) PMID:24194600
- Btg2: (TS28, knock-in reporter) PMID:24194600
- Btrc: (TS28, knock-in reporter) PMID:24194600
- Bub1b: (TS28, RT-PCR) PMID:18676373
- Bysl: (TS28, western) PMID:17055491
- Bzw2: (TS28, knock-in reporter) PMID:24194600
- C030029H13Rik: (TS28, RT-PCR) PMID:16901643
- C1qb (complement component 1, q subcomponent, beta polypeptide): (TS28, knock-in reporter) PMID:24194600
- C1ql1: (TS28, RT-PCR) PMID:20525073
- C1ql2: (TS28, RT-PCR) PMID:20525073
- C1ql3: (TS28, RT-PCR) PMID:20525073; (TS28, RT-PCR) PMID:21378161
- C1ql4: (TS28, RT-PCR) PMID:20525073
- C1qtnf3: (TS28, knock-in reporter) PMID:24194600
- C1qtnf5 (C1q and tumor necrosis factor related protein 5): (TS28, RT-PCR) PMID:17122142; (TS28, knock-in reporter) PMID:24194600
- C1qtnf7: (TS28, knock-in reporter) PMID:24194600
- C1qtnf9: (TS28, RT-PCR) PMID:18787108
- C9: (TS28, knock-in reporter) PMID:24194600
- C9orf72: (TS28, knock-in reporter) PMID:24194600
- Ca12: (TS28, knock-in reporter) PMID:24194600
- Ca7: (TS28, knock-in reporter) PMID:24194600
- Cab39l: (TS28, knock-in reporter) PMID:24194600
- Cacna1c (calcium channel, voltage-dependent, L type, alpha 1C subunit): (TS28, RT-PCR); (TS28, knock-in reporter)
- Cacna1s: (TS28, knock-in reporter) PMID:24194600
- Cacna2d3 (calcium channel, voltage-dependent, alpha2/delta subunit 3): (TS28, knock-in reporter) PMID:24194600; (TS28, RT-PCR)
- Cacnb2: (TS28, knock-in reporter) PMID:24194600
- Cacng4: (TS28, knock-in reporter); (TS28, RT-PCR)
- Cadps2: (TS28, RT-PCR) PMID:14715936
- Calhm2: (TS28, knock-in reporter) PMID:24194600
- Calu: (TS28, northern) PMID:14980715
- Capn5: (TS28, RT-PCR)
- Capn7: (TS28, RT-PCR); (TS28, knock-in reporter)
- Casc3: (TS28, knock-in reporter) PMID:24194600
- Caskin2: (TS28, knock-in reporter) PMID:24194600
- Casp12: (TS28, knock-in reporter); (TS28, RT-PCR)
- Cavin3: (TS28, knock-in reporter) PMID:24194600
- Cbln3: (TS28, knock-in reporter) PMID:24194600
- Ccdc120 (coiled-coil domain containing 120): (TS28, knock-in reporter) PMID:24194600
- Ccdc141: (TS28, knock-in reporter) PMID:24194600
- Ccdc28a: (TS28, knock-in reporter) PMID:24194600
- Ccdc88c: (TS28, knock-in reporter) PMID:24194600
- Ccdc92: (TS28, knock-in reporter) PMID:24194600
- Cck: (TS28, knock-in reporter) PMID:24194600; (TS28, RT-PCR)
- Ccl26: (TS28, knock-in reporter) PMID:24194600
- Ccn5: (TS28, RT-PCR) PMID:18481203
- Ccnb1: (TS28, knock-in reporter) PMID:24194600
- Ccnt2: (TS28, knock-in reporter) PMID:24194600
- Ccny: (TS28, RT-PCR) PMID:27203244
- Ccnyl1: (TS28, RT-PCR) PMID:27203244
- Ccr1l1: (TS28, RT-PCR)
- Ccr7: (TS28, RT-PCR)
- Ccrl2: (TS28, RT-PCR)
- Cct4 (chaperonin containing TCP1 subunit 4): (TS28, knock-in reporter) PMID:24194600
- Cd248 (CD248 antigen, endosialin): (TS28, RT-PCR) PMID:11489895; (TS28, knock-in reporter) PMID:21402174; 1 more
- Cd2bp2: (TS28, western) PMID:26082520; (TS28, RT-PCR) PMID:26082520
- Cd33: (TS28, knock-in reporter) PMID:24194600
- Cd83 (CD83 antigen): (TS28, knock-in reporter) PMID:24194600
- Cd99: (TS28, northern) PMID:15978751
- Cd99l2: (TS28, northern) PMID:12706889
- Cdan1: (TS28, knock-in reporter) PMID:24194600
- Cdc14a: (TS28, knock-in reporter) PMID:24194600
- Cdc20: (TS28, knock-in reporter) PMID:24194600
- Cdc34: (TS28, knock-in reporter) PMID:24194600
- Cdc42: (TS28, knock-in reporter) PMID:24194600
- Cdc73: (TS28, RT-PCR) PMID:18212049; (TS28, western) PMID:18212049
- Cdca5: (TS28, knock-in reporter) PMID:24194600
- Cdh1: (TS28, western) PMID:17011554; (TS28, immunohistochemistry) PMID:3539943; 1 more
- Cdh3 (cadherin 3): (TS28, western) PMID:3539943; (TS28, northern) PMID:2793940
- Cdh4: (TS28, northern) PMID:8247017
- Cdk13: (TS28, knock-in reporter) PMID:31440507
- Cdk6: (TS28, knock-in reporter) PMID:24194600
- Cdk9: (TS28, knock-in reporter) PMID:24194600
- Cdkn1a: (TS28, knock-in reporter) PMID:24194600
- Cdkn1b: (TS28, western) PMID:26031240
- Ceacam1: (TS28, RT-PCR) PMID:11284729; (TS28, RNA in situ) PMID:2133556
- Ceacam10: (TS28, RNase protection) PMID:7744068; (TS28, northern) PMID:15901639
- Cebpd: (TS28, northern) PMID:12175512
- Cebpz: (TS28, RT-PCR) PMID:8604343
- Cecr2 (CECR2, histone acetyl-lysine reader): (TS28, RT-PCR) PMID:33354716
- Celf1: (TS28, western) PMID:11158314
- Celsr2: (TS28, RT-PCR)
- Cenph: (TS28, RT-PCR) PMID:10488063
- Cenpo: (TS28, knock-in reporter) PMID:24194600
- Cep164: (TS28, knock-in reporter) PMID:24194600
- Cep83: (TS28, knock-in reporter) PMID:24194600
- Cer1: (TS28, RT-PCR)
- Cers5 (ceramide synthase 5): (TS28, knock-in reporter) PMID:24194600
- Ces4a: (TS28, knock-in reporter) PMID:24194600
- Cfap126: (TS28, RT-PCR) PMID:22153975
- Cfl1: (TS28, western) PMID:15649475
- Ch25h: (TS28, knock-in reporter) PMID:24194600
- Chd2: (TS28, RT-PCR) PMID:16810678
- Chd4: (TS28, knock-in reporter) PMID:24194600
- Chdh: (TS28, knock-in reporter) PMID:24194600
- Chic2: (TS28, knock-in reporter) PMID:24194600
- Chn1: (TS28, knock-in reporter) PMID:24194600
- Chp2: (TS28, knock-in reporter) PMID:24194600
- Chpt1: (TS28, knock-in reporter) PMID:24194600
- Chrdl1: (TS28, RNA in situ) PMID:11401399
- Chrna2: (TS28, RT-PCR)
- Chst2: (TS28, northern) PMID:9712885
- Chst3: (TS28, RT-PCR)
- Chtf18: (TS28, knock-in reporter) PMID:24194600
- Cib1 (calcium and integrin binding 1): (TS28, knock-in reporter) PMID:24194600
- Cilk1: (TS28, knock-in reporter) PMID:24194600
- Cisd1: (TS28, RT-PCR) PMID:17376863
- Cited4: (TS28, knock-in reporter) PMID:24194600
- Ciz1: (TS28, RT-PCR) PMID:22366453
- Ckap4: (TS28, knock-in reporter) PMID:24194600
- Ckb: (TS28, knock-in reporter) PMID:24194600
- Clca2: (TS28, RT-PCR)
- Clcc1: (TS28, knock-in reporter) PMID:24194600
- Cldn12: (TS28, knock-in reporter) PMID:24194600
- Cldn13: (TS28, knock-in reporter) PMID:24194600
- Cldn6: (TS28, RT-PCR) PMID:18213590
- Clec3b (C-type lectin domain family 3, member b): (TS28, knock-in reporter) PMID:24194600
- Clock: (TS28, RT-PCR) PMID:35149920; (TS28, RT-PCR) PMID:20450826
- Clpx: (TS28, knock-in reporter) PMID:24194600
- Clspn: (TS28, knock-in reporter) PMID:24194600
- Clu: (TS28, northern) PMID:8354695
- Cmklr1: (TS28, RNA in situ) PMID:9144535
- Cmtr2: (TS28, knock-in reporter) PMID:24194600
- Cnbp: (TS28, knock-in reporter) PMID:24194600
- Cnn1: (TS28, northern) PMID:8550594; (TS28, RT-PCR) PMID:22157009; 1 more
- Cnppd1: (TS28, knock-in reporter) PMID:24194600
- Cog3: (TS28, knock-in reporter) PMID:24194600
- Col18a1: (TS28, knock-in reporter) PMID:24194600
- Col1a2: (TS28, knock-in reporter) PMID:24194600
- Col4a5: (TS28, knock-in reporter) PMID:24194600
- Col5a1 (collagen, type V, alpha 1): (TS28, RNA in situ) PMID:17024418
- Col6a1 (collagen, type VI, alpha 1): (TS28, northern) PMID:8853993
- Col6a2: (TS28, knock-in reporter) PMID:24194600
- Col6a4: (TS28, RT-PCR) PMID:18276594
- Col6a5 (collagen, type VI, alpha 5): (TS28, RT-PCR) PMID:18276594
- Commd7: (TS28, northern) PMID:12801642
- Commd9: (TS28, knock-in reporter) PMID:24194600
- Comt: (TS28, knock-in reporter) PMID:24194600
- Cops2: (TS28, northern) PMID:15183309; (TS28, western) PMID:15183309
- Cops5: (TS28, western) PMID:15183309; (TS28, northern) PMID:15183309
- Cops7a: (TS28, knock-in reporter) PMID:24194600
- Coq2: (TS28, knock-in reporter) PMID:24194600
- Coq8b: (TS28, knock-in reporter) PMID:24194600
- Coro1a: (TS28, knock-in reporter) PMID:24194600
- Cox15: (TS28, knock-in reporter) PMID:24194600
- Cox7c: (TS28, knock-in reporter) PMID:24194600
- Cp (ceruloplasmin): (TS28, knock-in reporter) PMID:24194600
- Cpd: (TS28, RNA in situ) PMID:17177860
- Cpe (carboxypeptidase E): (TS28, RNA in situ) PMID:17177860
- Cphx1: (TS27, RT-PCR) PMID:17567914
- Cr1l: (TS28, knock-in reporter) PMID:24194600
- Crbn: (TS28, knock-in reporter) PMID:24194600
- Crebrf: (TS28, immunohistochemistry) PMID:23400243; (TS28, RT-PCR) PMID:23400243
- Crebzf: (TS28, RT-PCR) PMID:24325733; (TS28, western) PMID:24325733
- Creld2: (TS28, knock-in reporter) PMID:24194600
- Crhr2: (TS28, RT-PCR) PMID:15514029
- Cript: (TS28, knock-in reporter) PMID:24194600
- Cry1: (TS28, RT-PCR) PMID:20450826
- Cry2: (TS28, RT-PCR) PMID:20450826
- Crygs: (TS28, knock-in reporter) PMID:24194600
- Csf1: (TS28, RT-PCR) PMID:20504948
- Csf1r: (TS28, RT-PCR) PMID:20504948
- Csf2: (TS28, RT-PCR) PMID:11259269
- Csf2ra: (TS28, RT-PCR) PMID:11259269
- Csf2rb (colony stimulating factor 2 receptor, beta, low-affinity (granulocyte-macrophage)): (TS28, RT-PCR) PMID:11259269
- Csrp1: (TS28, northern) PMID:9815145
- Csrp2: (TS28, northern) PMID:9815145
- Csrp3: (TS28, northern) PMID:9815145
- Cst3: (TS28, RT-PCR) PMID:20093401; (TS28, immunohistochemistry) PMID:20093401
- Cst7 (cystatin F (leukocystatin)): (TS28, immunohistochemistry) PMID:20093401; (TS28, RT-PCR) PMID:20093401
- Ctdsp1: (TS28, knock-in reporter) PMID:24194600
- Ctdspl: (TS28, knock-in reporter) PMID:24194600
- Ctdspl2: (TS28, knock-in reporter) PMID:24194600
- Cthrc1 (collagen triple helix repeat containing 1): (TS28, immunohistochemistry) PMID:16678498
- Ctla2a: (TS28, northern) PMID:11829493
- Ctla2b: (TS28, northern) PMID:11829493
- Ctnnb1: (TS28, immunohistochemistry) PMID:15496516; (TS28, western) PMID:17011554; 2 more
- Ctnnbip1: (TS28, knock-in reporter) PMID:24194600
- Ctsc: (TS28, RT-PCR)
- Ctss: (TS28, RT-PCR) PMID:20093401; (TS28, immunohistochemistry) PMID:20093401
- Cul4a: (TS28, knock-in reporter) PMID:24194600
- Cxcl12 (C-X-C motif chemokine ligand 12): (TS28, knock-in reporter) PMID:24194600
- Cxcl14: (TS28, northern) PMID:19626669; (TS28, RNA in situ) PMID:19626669; 1 more
- Cxcr3: (TS28, RT-PCR)
- Cyb561d2: (TS28, knock-in reporter) PMID:24194600
- Cyb5d1: (TS28, knock-in reporter) PMID:24194600
- Cyb5d2: (TS28, knock-in reporter) PMID:24194600
- Cyb5r3: (TS28, knock-in reporter) PMID:24194600
- Cyp4f16: (TS28, knock-in reporter) PMID:24194600
- Cyp51: (TS28, western) PMID:19007561; (TS28, immunohistochemistry) PMID:19007561
- D1Pas1: (TS28, knock-in reporter) PMID:24194600
- Daam1: (TS28, knock-in reporter) PMID:24194600
- Daam2: (TS28, knock-in reporter) PMID:24194600
- Dab1: (TS28, northern) PMID:9009273
- Dach1: (TS28, knock-in reporter) PMID:24194600
- Dact1: (TS28, northern) PMID:16881060; (TS28, RT-PCR) PMID:16881060; 2 more
- Dact2: (TS28, northern) PMID:16881060; (TS28, RT-PCR) PMID:16881060
- Dact3 (dishevelled-binding antagonist of beta-catenin 3): (TS28, northern) PMID:16881060; (TS28, RT-PCR) PMID:16881060
- Dag1: (TS28, RT-PCR) PMID:8872465
- Dapk1: (TS28, knock-in reporter) PMID:24194600; (TS28, northern) PMID:11485996; 1 more
- Dbn1: (TS28, knock-in reporter) PMID:24194600
- Dbnl (drebrin-like): (TS28, western) PMID:10637315
- Dbp: (TS28, RT-PCR) PMID:20450826
- Dbr1: (TS28, knock-in reporter) PMID:24194600
- Dcaf10: (TS28, knock-in reporter) PMID:24194600
- Dcps: (TS28, knock-in reporter) PMID:24194600
- Dctn2: (TS28, knock-in reporter) PMID:24194600
- Dcxr: (TS28, knock-in reporter) PMID:24194600
- Ddit3: (TS28, knock-in reporter) PMID:24194600
- Ddrgk1: (TS28, knock-in reporter) PMID:24194600
- Ddx39a: (TS28, knock-in reporter) PMID:24194600
- Dennd2d: (TS28, knock-in reporter) PMID:24194600
- Desi2: (TS28, western) PMID:23567336
- Dgkd: (TS28, RT-PCR) PMID:17021016
- Dhx16: (TS28, knock-in reporter) PMID:24194600
- Dhx29 (DExH-box helicase 29): (TS28, knock-in reporter) PMID:24194600
- Dhx30: (TS28, knock-in reporter) PMID:24194600
- Dicer1: (TS28, knock-in reporter) PMID:24194600
- Dio3: (TS28, northern) PMID:25232934
- Dip2a: (TS28, RT-PCR) PMID:20861081
- Dixdc1: (TS28, northern) PMID:15857680; (TS28, RT-PCR) PMID:15857680
- Dkk1: (TS28, RT-PCR) PMID:10495270
- Dkk2: (TS28, RT-PCR) PMID:10495270
- Dkk3: (TS28, RT-PCR) PMID:10495270
- Dlg5: (TS28, knock-in reporter) PMID:24194600
- Dlgap5: (TS28, RT-PCR) PMID:18676373
- Dmap1 (DNA methyltransferase 1-associated protein 1): (TS28, knock-in reporter) PMID:24194600
- Dmwd: (TS28, northern) PMID:7633444
- Dnaaf4: (TS28, knock-in reporter) PMID:24194600
- Dnaja1: (TS28, knock-in reporter) PMID:24194600
- Dnajb12: (TS28, knock-in reporter) PMID:24194600
- Dnajb3: (TS28, knock-in reporter) PMID:24194600
- Dnajb6: (TS28, northern) PMID:10021343
- Dnajb7: (TS28, knock-in reporter) PMID:24194600
- Dnajc14: (TS28, knock-in reporter) PMID:24194600
- Dnajc18: (TS28, knock-in reporter) PMID:24194600
- Dnajc28: (TS28, knock-in reporter) PMID:24194600
- Dnajc7: (TS28, knock-in reporter) PMID:24194600
- Dnase1l2: (TS28, knock-in reporter) PMID:24194600
- Dnm3: (TS28, RT-PCR) PMID:15885504
- Dnm3os: (TS28, RT-PCR) PMID:15885504
- Dnmt3b (DNA methyltransferase 3B): (TS28, northern) PMID:12801642
- Dnttip1: (TS28, knock-in reporter) PMID:24194600
- Dock11 (dedicator of cytokinesis 11): (TS28, knock-in reporter) PMID:24194600
- Dok5: (TS28, RT-PCR) PMID:19800350
- Dpm2: (TS28, knock-in reporter) PMID:24194600
- Dpm3: (TS28, knock-in reporter) PMID:24194600
- Dram2: (TS28, knock-in reporter) PMID:24194600
- Drg1: (TS28, RNA in situ) PMID:1280421
- Dsc3: (TS28, knock-in reporter) PMID:24194600
- Dse: (TS28, knock-in reporter) PMID:24194600
- Dst: (TS28, knock-in reporter) PMID:24194600
- Dstn: (TS28, western) PMID:15649475
- Dstyk: (TS28, northern) PMID:17123648
- Duoxa2: (TS28, RT-PCR) PMID:20233719
- Duxbl1: (TS28, RT-PCR) PMID:17911620
- Dyrk1a: (TS28, northern) PMID:11159515; (TS28, RT-PCR) PMID:8975710
- Dyrk2: (TS28, northern) PMID:11159515
- Dyrk3: (TS28, northern) PMID:11159515
- E2f1 (E2F transcription factor 1): (TS24, RNA in situ) PMID:8788032; (TS25, RNA in situ) PMID:8788032
- E330034G19Rik: (TS27, RT-PCR) PMID:17567914
- Eaf1: (TS28, knock-in reporter) PMID:24194600
- Ebag9 (estrogen receptor-binding fragment-associated gene 9): (TS28, western) PMID:11374862
- Ebf3: (TS28, RT-PCR) PMID:24786561
- Ece1: (TS28, northern) PMID:10811845
- Ece2: (TS28, northern) PMID:10811845
- Eci2: (TS28, knock-in reporter) PMID:24194600
- Eda2r: (TS28, RT-PCR) PMID:14749376
- Edn1: (TS28, RT-PCR) PMID:10194519
- Edn2 (endothelin 2): (TS28, knock-in reporter) PMID:24194600; (TS28, RT-PCR) PMID:10194519
- Edn3: (TS28, RT-PCR) PMID:10194519
- Ednra (endothelin receptor type A): (TS28, knock-in reporter) PMID:24194600; (TS28, RT-PCR) PMID:10194519
- Ednrb: (TS28, RT-PCR) PMID:10194519
- Eef1akmt2: (TS28, knock-in reporter) PMID:24194600
- Efcab14: (TS28, knock-in reporter) PMID:24194600
- Efcab6: (TS28, knock-in reporter) PMID:24194600
- Efemp1: (TS28, northern) PMID:12915309
- Efemp2: (TS28, RT-PCR)
- Efna4: (TS28, knock-in reporter) PMID:24194600
- Egfl7: (TS28, northern) PMID:15162510; (TS28, RNA in situ) PMID:15162510
- Egr1: (TS28, RNA in situ) PMID:7609158
- Eif1ad: (TS28, knock-in reporter) PMID:24194600
- Eif1b: (TS28, knock-in reporter) PMID:24194600
- Eif4h (eukaryotic translation initiation factor 4H): (TS28, knock-in reporter) PMID:24194600
- Elavl1: (TS28, knock-in reporter) PMID:24194600
- Elavl2: (TS27, RT-PCR) PMID:17567914
- Elf3: (TS28, northern) PMID:9395241; (TS28, knock-in reporter) PMID:24194600
- Elk1: (TS28, knock-in reporter) PMID:24194600
- Elmod2: (TS28, knock-in reporter) PMID:24194600
- Elof1: (TS28, knock-in reporter) PMID:24194600
- Emb: (TS28, RNase protection) PMID:1965893
- Emc10: (TS28, knock-in reporter) PMID:24194600
- Emc8: (TS28, knock-in reporter) PMID:24194600
- Emg1: (TS28, knock-in reporter) PMID:24194600
- Emilin1: (TS27, northern) PMID:12475644; (TS27, RT-PCR) PMID:14996434; 2 more
- Emilin2: (TS28, RT-PCR) PMID:14996434; (TS27, RT-PCR) PMID:14996434
- Emilin3: (TS28, knock-in reporter) PMID:24194600; (TS28, immunohistochemistry) PMID:22334695; 2 more
- Entpd8: (TS28, knock-in reporter) PMID:24194600
- Ep400: (TS28, knock-in reporter) PMID:24194600
- Epas1: (TS28, knock-in reporter) PMID:24194600; (TS28, RNA in situ) PMID:9178256
- Epb41: (TS28, knock-in reporter) PMID:24194600
- Epb41l1: (TS28, knock-in reporter) PMID:24194600
- Epb41l4a (erythrocyte membrane protein band 4.1 like 4a): (TS28, knock-in reporter) PMID:24194600
- Epn3: (TS28, knock-in reporter) PMID:24194600
- Eps8l1: (TS28, knock-in reporter) PMID:24194600
- Eps8l2: (TS28, knock-in reporter) PMID:24194600
- Erap1 (endoplasmic reticulum aminopeptidase 1): (TS28, RT-PCR)
- Eras: (TS28, RT-PCR) PMID:28117393
- Erc1: (TS28, knock-in reporter) PMID:24194600
- Erf: (TS28, knock-in reporter) PMID:24194600
- Ermp1: (TS28, knock-in reporter) PMID:24194600
- Esr1: (TS25, immunohistochemistry) PMID:1874174; (TS26, western) PMID:1874174; 3 more
- Esrra: (TS28, knock-in reporter) PMID:24194600; (TS28, knock-in reporter)
- Esrrg: (TS28, RT-PCR)
- Esyt2: (TS28, knock-in reporter) PMID:24194600
- Ethe1: (TS28, knock-in reporter) PMID:24194600
- Evi2b: (TS28, knock-in reporter) PMID:24194600
- Exosc8: (TS28, knock-in reporter) PMID:24194600
- Eya2: (TS28, northern) PMID:9049631
- Ezr: (TS28, western) PMID:15797715
- F13a1: (TS28, knock-in reporter) PMID:24194600
- F2r: (TS28, northern) PMID:15457341
- F2rl1: (TS28, RT-PCR) PMID:20152175
- Faap20: (TS28, western) PMID:25917546; (TS28, knock-in reporter) PMID:25917546
- Faf1: (TS28, western) PMID:28630100; (TS28, RT-PCR) PMID:28630100
- Faim2: (TS28, RT-PCR)
- Fam120b: (TS28, western) PMID:17595322; (TS28, northern) PMID:17595322; 1 more
- Fam13b: (TS28, knock-in reporter) PMID:24194600
- Fam20a: (TS28, knock-in reporter) PMID:24194600
- Fam20c: (TS28, knock-in reporter) PMID:24194600
- Fam220a: (TS28, western) PMID:23917203
- Fanca: (TS28, northern) PMID:11918676; (TS28, northern) PMID:10936049; 1 more
- Fancg: (TS28, western) PMID:11918676; (TS28, northern) PMID:11918676
- Fap: (TS28, RT-PCR) PMID:9139873
- Fasl: (TS28, western) PMID:9126971; (TS28, RT-PCR) PMID:9126971
- Fastkd5: (TS28, knock-in reporter) PMID:24194600
- Fau: (TS28, western) PMID:26031240
- Fblim1: (TS28, northern) PMID:14757752
- Fbln7 (fibulin 7): (TS28, knock-in reporter) PMID:24194600
- Fbxl20: (TS28, knock-in reporter) PMID:24194600
- Fbxl22: (TS28, knock-in reporter) PMID:24194600
- Fbxl5: (TS28, RT-PCR) PMID:23135277
- Fbxo11: (TS28, knock-in reporter) PMID:24194600
- Fbxo30: (TS28, knock-in reporter) PMID:24194600
- Fbxo31 (F-box protein 31): (TS28, knock-in reporter) PMID:24194600
- Fbxw7as1: (TS28, northern) PMID:16293765
- Fcgbp: (TS28, knock-in reporter) PMID:24194600
- Fdxacb1: (TS28, knock-in reporter) PMID:24194600
- Fermt1: (TS28, RT-PCR) PMID:16876785
- Fermt2: (TS28, RT-PCR) PMID:16876785
- Fermt3: (TS28, RT-PCR) PMID:16876785; (TS28, western) PMID:16876785
- Fgf10: (TS28, knock-in reporter) PMID:24194600
- Fgf2: (TS28, immunohistochemistry) PMID:7734143; (TS28, knock-in reporter) PMID:24194600
- Fgfr1: (TS28, northern) PMID:8382556
- Fgfr2: (TS28, northern) PMID:8382556
- Fgfr3: (TS28, northern) PMID:8382556
- Fitm2: (TS28, knock-in reporter) PMID:24194600
- Flcn (folliculin): (TS28, RT-PCR) PMID:19850877
- Flii: (TS28, knock-in reporter) PMID:24194600
- Flt1: (TS28, northern) PMID:7490564
- Fmn1: (TS28, northern) PMID:2392150
- Fmnl3: (TS28, knock-in reporter) PMID:24194600
- Fndc3b: (TS28, knock-in reporter) PMID:24194600
- Fndc7: (TS28, knock-in reporter) PMID:24194600
- Fnta: (TS28, knock-in reporter) PMID:24194600
- Foxa2 (forkhead box A2): (TS28, immunohistochemistry) PMID:15567715
- Foxc1: (TS28, northern) PMID:8798505
- Foxj2: (TS28, northern) PMID:11025217
- Foxl2 (forkhead box L2): (TS28, knock-in reporter) PMID:38517962
- Foxn3: (TS28, RT-PCR) PMID:20691664
- Foxo1: (TS28, knock-in reporter) PMID:24194600
- Foxo3: (TS28, knock-in reporter) PMID:24194600
- Foxp1: (TS28, knock-in reporter) PMID:24194600
